DOXIFLURIDINE
Homo sapiens, Harmonizome dataset DGIdb Drug Targets 2026

A pyrimidine 5'-deoxyribonucleoside that is 5-fluorouridine in which the hydroxy group at the 5' position is replaced by a hydrogen. It is an oral prodrug of the antineoplastic agent 5-fluorouracil. Designed to circumvent the rapid degradation of 5-fluorouracil by dihydropyrimidine dehydrogenase in the gut wall, it is converted into 5-fluorouracil in the presence of pyrimidine nucleoside phosphorylase. (Chemical Entities of Biological Interest Ontology, CHEBI_31521)

Link: https://dgidb.org/results?searchType=drug&searchTerms=DOXIFLURIDINE
Set type: drug
Association: protein-drug associations by data aggregation and curation
Measurement: association by data aggregation

Genes (5):
ABCG5, TYMP, IFNG, TYMS, MAPK1
